Organism: Homo sapiens
Source: Harmonizome dataset GeneRIF Biological Term Annotations
Set type: biological term
Association: gene-biological term associations from literature-supported statements describing functions of genes
Measurement: association by literature curation

Genes (12):
AGER, APP, IGFN1, LRRK2, MYOG, NTF3, PRKN, SNCA, TAC1, TGFB1, TTR, VIP

Gene list: denervation
